Organism: Mus musculus
Source: RegNetwork

Targets (319):
A630012P03Rik, Acbd5, Acvr1c, Acvr2a, Adamts9, Adcy2, Adcy9, Adgrg2, Adk, Adnp, AK129341, Akap6, Alx1, Ank2, Ap3m1, Apc, Appbp2, Arf4, Arhgap24, Arhgef12, Arid4a, Armcx1, Armcx5, Asb11, Asf1a,
Atf2, Atp11b, Atrn, Atrx, Atxn7l3b, Bahd1, Bcl10, Bcl11b, Bcl2, Bcl7a, Bin1, Bltp2, Bptf, Brd1, Brd10, Btbd3, Btg2, C77370, Cacna2d1, Cacybp, Cadm1, Cadm2, Caskin1, Cbx4, Ccl1,
Ccl3, Cct3, Cd226, Cd247, Cd2ap, Cd44, Cdc25a, Cdx1, Cgref1, Chd7, Cnot6l, Cnot9, Cntfr, Commd1, Cpeb3, Cr1l, Crebrf, Crls1, Crybg2, Dazl, Dbp, Dbx2, Dhx36, Dmrtc1c1, Dmrtc2,
Dnaja1, Dnaja2, Dnajc16, Drd1, E2f8, Edil3, Edrf1, Ehd1, Eif2a, Eif2ak4, Elf2, Elovl7, Epha4, Fam107b, Fam120c, Fasl, Fbxo11, Fbxo28, Fbxo4, Fcho2, Fgd4, Fmn1, Fmo2, Fnip1, Fubp1,
Fzd1, Gata2, Gata3, Gid4, Glcci1, Glis2, Glyr1, Gm10482, Gm7334, Gng2, Golm2, Gpn1, Gramd2b, Grm3, H2az1, Herc1, Hnrnph3, Hnrnpu, Hpgd, Hrk, Hspa14, Iffo2, Il12a, Il19, Il2,
Il21, Il6, Ing3, Ip6k2, Irf2bpl, Isx, Itgav, Jag1, Jakmip1, Kat6b, Kbtbd7, Kcna1, Kdm7a, Klf6, Klhl42, Klhl5, Krit1, Lcorl, Lemd3, Lrrc57, Map3k1, Map3k20, Mapk10, Mapre1, Matn2,
Mblac2, Mbnl1, Mef2c, Mff, Micu1, Mindy2, Mprip, Mrpl49, Mrpl9, Msl1, Msx1, Mtap, Mtm1, Mtmr12, Myt1l, Naa50, Nbea, Nectin3, Nfat5, Nfia, Nfib, Nipsnap2, Notch2, Npas3, Nr4a1,
Nrsn1, Ntf3, Nudcd1, Orai1, Otud6b, Pag1, Paip2b, Pan3, Pappa2, Pbrm1, Pcbp1, Pcbp2, Pcdh12, Pcna, Pcsk6, Pdcd10, Pdcd4, Pdhx, Pdzd2, Peli1, Per2, Pfkm, Phf8, Pik3r1, Pikfyve,
Pitx2, Pja2, Plch1, Plekha1, Pnrc2, Polq, Pom121, Ppp1r3a, Ppp1r3b, Ppp1r3c, Pramel5, Prkca, Prkcb, Prpf4b, Pspc1, Ptgr3, Ptpn14, Rab11a, Rab6a, Rabep2, Ralgps1, Rasa1, Rasgrp1, Rbms1, Rbms3,
Rbpj, Reck, Reln, Rfx7, Rmnd5a, Rnf103, Rnf111, Rnf24, Rspo2, Rspo3, Rsrp1, Rtkn2, Samd8, Satb1, Scin, Scml2, Scn8a, Sez6l, Ski, Skp2, Slc30a10, Slc9a6, Slmap, Smad7, Smc3,
Smcp, Smim20, Sos2, Sostdc1, Sox2, Sox5, Sox6, Sox7, Spata9, Spry1, Spry2, Srl, Srsf3, Srsf9, Ssbp2, Stag2, Stk40, Suz12, Svep1, Tagap1, Tanc1, Tasl, Tbc1d15, Tbx2, Terb1,
Tgfbi, Tgfbr2, Thbd, Thrb, Tiam1, Timp3, Tmem144, Tmem170, Tmpo, Tnks, Tnrc6b, Tomm20l, Trappc8, Trdn, Trim33, Trpm7, Tssk2, Ube2d3, Ube4a, Ubr3, Uchl3, Ugp2, Uimc1, Unkl, Usp1,
Usp19, Vcl, Vps36, Wee1, Wwp1, Wwtr1, Xiap, Xkr6, Yap1, Yod1, Zcchc3, Zcchc8, Zdhhc13, Zfp280d, Zfp326, Zfp367, Zfp644, Zfp704, Zfta

Regulator: mmu-miR-590-5p
